# GOBP_RENAL_WATER_HOMEOSTASIS

Organism: Homo sapiens
Source: MSigDB 2026.2.Hs, GO biological process

renal water homeostasis

Members (33):
ADCY1, ADCY2, ADCY3, ADCY4, ADCY5, ADCY6, ADCY7, ADCY8, ADCY9, AQP1, AQP2, AQP3, AQP4, AQP6, AVP, AVPR2, CYP11B2, CYP4A11, CYP4F12, CYP4F2, GNAS, HAS2, HYAL2, INPP5K, MYO5B,
PRKACA, PRKACB, PRKACG, PRKAR1A, PRKAR1B, PRKAR2A, PRKAR2B, WFS1

Exact source: GO:0003091
